Organism: Homo sapiens
Source: Harmonizome dataset HPO Gene-Disease Associations
Set type: phenotype
Association: gene-phenotype associations by mapping disease genes to disease phenotypes
Measurement: association by data aggregation

Genes (9):
- TBX1 (T-box transcription factor 1)
- GATA6 (GATA binding protein 6)
- CRELD1 (CRELD disulfide isomerase 1)
- ACVR2B (activin A receptor type 2B)
- GLI3 (GLI family zinc finger 3)
- STRA6 (signaling receptor and transporter of retinol STRA6)
- CREBBP (CREB binding lysine acetyltransferase)
- PIK3R2 (phosphoinositide-3-kinase regulatory subunit 2)
- DIS3L2 (DIS3 like 3'-5' exoribonuclease 2)

Gene list: abnormality of the aortic arch
An anomaly of the arch of aorta. (Human Phenotype Ontology, HP_0012303)
Link: http://compbio.charite.de/hpoweb/showterm?id=HP:0012303
